Organism: Homo sapiens
Source: Harmonizome dataset HMDB Metabolites of Enzymes
Set type: metabolite
Association: protein-metabolite associations by manual literature curation
Measurement: association by literature curation

Genes (34):
APOC3, CD36, MGLL, P4HB, SLC27A1, APOA5, PNLIPRP1, PNPLA4, LPL, LIPG, CPT2, CPT1A, LIPA, CETP, LIPC, MOGAT2, PLB1, PNLIP, DGAT2, PNPLA3, DGAT1, APOA4, CPT1B, LIPE, CEL,
MOGAT3, CES1, APOB, PNLIPRP2, LIPF, APOE, MTTP, APOA1, MOGAT1

Gene list: TG(15:0/22:6(4Z,7Z,10Z,13Z,16Z,19Z)/22:4(7Z,10Z,13Z,16Z))
Link: http://www.hmdb.ca/metabolites/HMDB43792
